RNA lariat debranching enzyme activator activity
Aspergillus nidulans FGSC A4, Gene Ontology annotations

Binds to and increases the activity of an RNA lariat debranching enzyme.

Identifier: GO:0061632
Parent terms: is a ribonuclease activator activity
Aspect: molecular function
Evidence codes: IBA biological aspect of ancestor

Genes annotated directly (1):
- ANIA_03937 (CwfJ domain protein): enables, IBA
